Disease: Severe neonatal hypotonia-seizures-encephalopathy syndrome due to 5q31.3 microdeletion
Species: Homo sapiens
Database: Orphanet rare diseases and associated genes
Identifier: ORPHA:314655
Parent terms: is a Partial deletion of the long arm of chromosome 5 syndrome; is a PURA-related severe neonatal hypotonia-seizures-encephalopathy syndrome

Associated genes (1):
- PURA (purine rich element binding protein A): role in the phenotype, PMID:23950017
